Disease: pellagra
Species: Saccharomyces cerevisiae S288C
Database: Alliance of Genome Resources disease annotations
Description: A nutritional deficiency disease that is characterized by deficiency of niacin (vitamin B3), has symptom gastrointestinal disturbance, anorexia, diarrhea, dementia, hallucinations, depression, psychosis, and/or non-specific skin changes, and has material basis in deficiency of niacin, often from inadequate diet, malabsorption, or medication side effects.
Identifier: DOID:8457
Synonyms: niacin deficiency; niacin-tryptophan deficiency; Pellagras
Parent terms: is a Vitamin B Deficiency
Evidence codes: IEA electronic annotation

Associated genes (1):
- BNA6 (nicotinate-nucleotide diphosphorylase (carboxylating)): implicated via orthology, IEA based on Qprt (Mmu)
